# regulation of release of cytochrome c from mitochondria

Organism: Homo sapiens
Source: Harmonizome dataset GO Biological Process Annotations
Set type: biological process
Association: gene-biological process associations from curated gene annotations
Measurement: association by literature curation

Any process that modulates the rate, frequency or extent of release of cytochrome c from mitochondria, the process in which cytochrome c is enabled to move from the mitochondrial intermembrane space into the cytosol, which is an early step in apoptosis and leads to caspase activation. (Gene Ontology, GO_0090199)

Genes (44):
- AKT1 (AKT serine/threonine kinase 1)
- ARRB2 (arrestin beta 2)
- AVP (arginine vasopressin)
- BAD (BCL2 associated agonist of cell death)
- BAK1 (BCL2 antagonist/killer 1)
- BAX (BCL2 associated X, apoptosis regulator)
- BCL2L1 (BCL2 like 1)
- BCL2L11 (BCL2 like 11)
- BID (BH3 interacting domain death agonist)
- BIK (BCL2 interacting killer)
- BMF (Bcl2 modifying factor)
- BNIP3 (BCL2 interacting protein 3)
- CIDEB (cell death inducing DFFA like effector b)
- COA8 (cytochrome c oxidase assembly factor 8)
- DNM1L (dynamin 1L)
- FAM162A (family with sequence similarity 162 member A)
- FXN (frataxin)
- GPER1 (G protein-coupled estrogen receptor 1)
- GPX1 (glutathione peroxidase 1)
- HGF (hepatocyte growth factor)
- HIGD1A (HIG1 hypoxia inducible domain family member 1A)
- HRK (harakiri, BCL2 interacting protein)
- IGF1 (insulin like growth factor 1)
- LMNA (lamin A/C)
- MFF (mitochondrial fission factor)
- MLLT11 (MLLT11 transcription factor 7 cofactor)
- MMP9 (matrix metallopeptidase 9)
- MOAP1 (modulator of apoptosis 1)
- NOL3 (nucleolar protein 3)
- OPA1 (OPA1 mitochondrial dynamin like GTPase)
- PARL (presenilin associated rhomboid like)
- PDCD5 (programmed cell death 5)
- PINK1 (PTEN induced kinase 1)
- PLA2G6 (phospholipase A2 group VI)
- PLAUR (plasminogen activator, urokinase receptor)
- PMAIP1 (phorbol-12-myristate-13-acetate-induced protein 1)
- PPIF (peptidylprolyl isomerase F)
- PRELID1 (PRELI domain containing 1)
- PRKN (parkin RBR E3 ubiquitin protein ligase)
- PSMD10 (proteasome 26S subunit, non-ATPase 10)
- PYCARD (PYD and CARD domain containing)
- TNFSF10 (TNF superfamily member 10)
- TP53 (tumor protein p53)
- TRIAP1 (TP53 regulated inhibitor of apoptosis 1)

Link: http://amigo.geneontology.org/amigo/term/GO:0090199
